# abnormal placenta morphology

Organism: Mus musculus
Source: Mouse Genome Informatics, Mammalian Phenotype annotations of single-gene genotypes

any structural anomaly of the organ of metabolic interchange between fetus and mother, which is partly of embryonic origin and partly of maternal origin

Genes whose perturbation gives this phenotype (227):
- Ada: Ada<tm1Mw>/Ada<tm1Mw> PMID:25538227
- Adamts1: Adamts1<em1(IMPC)Mbp>/Adamts1<em1(IMPC)Mbp>
- Adamts6: Adamts6<em1(IMPC)Mbp>/Adamts6<em1(IMPC)Mbp>; Adamts6<em1(IMPC)Mbp>/Adamts6<+>
- Adcy9: Adcy9<tm1b(EUCOMM)Wtsi>/Adcy9<tm1b(EUCOMM)Wtsi> PMID:29539633
- Adm: Adm<tm1Hku>/Adm<tm1Hku> PMID:11602502
- Aff4: Aff4<em1(IMPC)Mbp>/Aff4<em1(IMPC)Mbp>
- Ago2 (argonaute RISC catalytic subunit 2): Ago2<tm1Ghan>/Ago2<tm1Ghan> PMID:15284456
- Akt1: Akt1<tm1Hem>/Akt1<tm1Hem> PMID:12783884
- Aloxe3: Aloxe3<em1(IMPC)Mbp>/Aloxe3<+>
- Anapc15: Anapc15<tm1.1(KOMP)Vlcg>/Anapc15<tm1.1(KOMP)Vlcg>
- Apela: Apela<tm1.2Brre>/Apela<tm1.2Brre> PMID:28663440
- Arhgap28: Arhgap28<em1(IMPC)Mbp>/Arhgap28<em1(IMPC)Mbp>; Arhgap28<em1(IMPC)Mbp>/Arhgap28<+>
- Arhgef7: Arhgef7<tm1a(EUCOMM)Wtsi>/Arhgef7<tm1a(EUCOMM)Wtsi> PMID:29539633
- Arid1a: Arid1a<m1Mag>/Arid1a<m1Mag> PMID:23129809
- Arid3a: Arid3a<tm1b(KOMP)Wtsi>/Arid3a<tm1b(KOMP)Wtsi>
- Arnt: Arnt<tm1Oha>/Arnt<tm1Oha> PMID:9398442
- Atr: Atr<tm1Ofc>/Atr<tm1Ofc> PMID:19620979
- Bap1: Bap1<tm1a(EUCOMM)Hmgu>/Bap1<tm1a(EUCOMM)Hmgu> PMID:29539633
- Bbs1: Bbs1<em1(IMPC)Mbp>/Bbs1<+>; Bbs1<em1(IMPC)Mbp>/Bbs1<em1(IMPC)Mbp>
- Bcas3: Bcas3<tm1.1Msin>/Bcas3<tm1.1Msin> PMID:29618843
- Bicc1: Bicc1<em1(IMPC)Mbp>/Bicc1<em1(IMPC)Mbp>
- Birc6: Birc6<Gt(pT1Betageo)45Flo>/Birc6<Gt(pT1Betageo)45Flo> PMID:12904583
- Braf: Braf<tm1.1Sva>/Braf<tm1.1Sva> PMID:16432225
- Cacna1c: Cacna1c<em1(IMPC)Mbp>/Cacna1c<+>
- Cacna2d2: Cacna2d2<em1(IMPC)Mbp>/Cacna2d2<em1(IMPC)Mbp>
- Camsap3 (calmodulin regulated spectrin-associated protein family, member 3): Camsap3<tm1a(EUCOMM)Wtsi>/Camsap3<tm1a(EUCOMM)Wtsi> PMID:29539633
- Cand1: Cand1<em1(IMPC)Mbp>/Cand1<+>; Cand1<em1(IMPC)Mbp>/Cand1<em1(IMPC)Mbp>
- Ccbe1: Ccbe1<em1(IMPC)Mbp>/Ccbe1<em1(IMPC)Mbp>
- Ccdc186: Ccdc186<em1(IMPC)Mbp>/Ccdc186<em1(IMPC)Mbp>; Ccdc186<em1(IMPC)Mbp>/Ccdc186<+>
- Ccdc25: Ccdc25<em1(IMPC)Mbp>/Ccdc25<em1(IMPC)Mbp>
- Ccn1: Ccn1<tm1Lfl>/Ccn1<tm1Lfl> PMID:12446788
- Cdh1: Cdh1<tm1.1Mpst>/Cdh1<tm1.1Mpst> PMID:20652949
- Cdkn1c: Cdkn1c<tm1.1(Cdkn1b*)Kei>/Cdkn1c<+> PMID:19276117; Cdkn1c<tm1Kat>/Cdkn1c<+> PMID:19276117
- Celsr1: Celsr1<em1(IMPC)Mbp>/Celsr1<+>
- Cep290: Cep290<em1(IMPC)Mbp>/Cep290<em1(IMPC)Mbp>
- Cert1: Cert1<tm1a(KOMP)Wtsi>/Cert1<tm1a(KOMP)Wtsi> PMID:29539633
- Cfap276: Cfap276<em2.1Fuxi>/Cfap276<em2.1Fuxi> PMID:32592472
- Cfap53: Cfap53<em1(IMPC)Wtsi>/Cfap53<em1(IMPC)Wtsi> PMID:29539633
- Champ1: Champ1<em1(IMPC)Mbp>/Champ1<+>; Champ1<em1(IMPC)Mbp>/Champ1<em1(IMPC)Mbp>
- Chrnd: Chrnd<em1(IMPC)Mbp>/Chrnd<+>
- Chtop: Chtop<tm1a(EUCOMM)Wtsi>/Chtop<tm1a(EUCOMM)Wtsi> PMID:29539633
- Cirsr: Cir1<tm3a(KOMP)Wtsi>/Cir1<tm3a(KOMP)Wtsi> PMID:29539633
- Cited1: Cited1<tm1Dunw>/Y PMID:14673158; Cited1<tm1Dunw>/Cited1<tm1Dunw> PMID:14673158; Cited1<tm1Dunw>/Cited1<+> PMID:14673158
- Cnot4: Cnot4<tm1b(EUCOMM)Wtsi>/Cnot4<tm1b(EUCOMM)Wtsi> PMID:29539633
- Col27a1: Col27a1<em1(IMPC)Mbp>/Col27a1<em1(IMPC)Mbp>; Col27a1<em1(IMPC)Mbp>/Col27a1<+>
- Colgalt1 (collagen beta(1-O)galactosyltransferase 1): Colgalt1<tm1.1Gpt>/Colgalt1<tm1.1Gpt> PMID:31759980
- Commd10: Commd10<tm1a(EUCOMM)Wtsi>/Commd10<tm1a(EUCOMM)Wtsi> PMID:29539633
- Comt: Comt<tm1Kara>/Comt<tm1Kara> PMID:18469803
- Coq4: Coq4<tm1a(EUCOMM)Wtsi>/Coq4<tm1a(EUCOMM)Wtsi> PMID:29539633
- Cox7c: Cox7c<tm1b(KOMP)Mbp>/Cox7c<tm1b(KOMP)Mbp>
- Crb2: Crb2<tm1a(KOMP)Wtsi>/Crb2<tm1a(KOMP)Wtsi> PMID:29539633
- Crkl: Crkl<tm1Hkp>/Crkl<tm1Hkp> PMID:12082638
- Csde1: Csde1<tm1Fda>/Csde1<tm1Fda> PMID:28386023
- Cxadr: Cxadr<em1(IMPC)Mbp>/Cxadr<+>
- Cxcr4: Cxcr4<em1(IMPC)Mbp>/Cxcr4<+>; Cxcr4<em1(IMPC)Mbp>/Cxcr4<em1(IMPC)Mbp>
- Ddx39a: Ddx39a<tm1b(KOMP)Wtsi>/Ddx39a<tm1b(KOMP)Wtsi>
- Dennd1a: Dennd1a<em1(IMPC)Mbp>/Dennd1a<+>
- Dennd4c: Dennd4c<tm1b(EUCOMM)Wtsi>/Dennd4c<tm1b(EUCOMM)Wtsi> PMID:29539633
- Dhcr7: Dhcr7<em1(IMPC)Mbp>/Dhcr7<em1(IMPC)Mbp>; Dhcr7<em1(IMPC)Mbp>/Dhcr7<+>
- Dhx35: Dhx35<tm1b(EUCOMM)Wtsi>/Dhx35<tm1b(EUCOMM)Wtsi> PMID:29539633
- Dnajc8: Dnajc8<tm1b(KOMP)Wtsi>/Dnajc8<tm1b(KOMP)Wtsi> PMID:29539633
- Dnmt3b: Dnmt3b<em1(IMPC)Mbp>/Dnmt3b<em1(IMPC)Mbp>
- Dpm1: Dpm1<tm1b(KOMP)Wtsi>/Dpm1<tm1b(KOMP)Wtsi> PMID:29539633
- Drgx: Drgx<em1(IMPC)Mbp>/Drgx<+>; Drgx<em1(IMPC)Mbp>/Drgx<em1(IMPC)Mbp>
- Dsp: Dsp<em1(IMPC)Mbp>/Dsp<+>
- Ebf1: Ebf1<em1(IMPC)Mbp>/Ebf1<em1(IMPC)Mbp>
- Ebf2: Ebf2<em1(IMPC)Mbp>/Ebf2<em1(IMPC)Mbp>
- Eef1d: Eef1d<em1(IMPC)Mbp>/Eef1d<+>; Eef1d<em1(IMPC)Mbp>/Eef1d<em1(IMPC)Mbp>
- Egfr (epidermal growth factor receptor): Egfr<Wa5>/Egfr<Wa5> PMID:15366372; Egfr<Wa5>/Egfr<+> PMID:15366372; Egfr<tm1Wag>/Egfr<tm1Wag> PMID:7618085
- Egln1: Egln1<tm1Fong>/Egln1<tm1Fong> PMID:16966370
- Eng: Eng<em1(IMPC)Mbp>/Eng<+>
- Epo: Epo<tm1Jae>/Epo<tm1Jae> PMID:7553874
- Epor: Epor<tm1Jae>/Epor<tm1Jae> PMID:7553874
- Erf: Erf<tm1Gmav>/Erf<tm1Gmav> PMID:17502352
- Esrp1: Esrp1<em1(IMPC)Mbp>/Esrp1<+>
- Esrrb: Esrrb<tm1Vgi>/Esrrb<tm1Vgi> PMID:9285590
- Exoc3l2: Exoc3l2<tm1b(KOMP)Wtsi>/Exoc3l2<tm1b(KOMP)Wtsi> PMID:29539633
- Faf2: Faf2<em1(IMPC)Mbp>/Faf2<+>
- Fah: Fah<em1(IMPC)Mbp>/Fah<em1(IMPC)Mbp>; Fah<em1(IMPC)Mbp>/Fah<+>
- Fbxw8: Fbxw8<tm1Kei>/Fbxw8<tm1Kei> PMID:16880526
- Fgd5: Fgd5<em1(IMPC)Mbp>/Fgd5<+>
- Fgfr1op2 (FGFR1 oncogene partner 2): Fgfr1op2<em1(IMPC)Mbp>/Fgfr1op2<em1(IMPC)Mbp>; Fgfr1op2<em1(IMPC)Mbp>/Fgfr1op2<+>
- Fgfr2: Fgfr2<tm1Cxd>/Fgfr2<tm1Cxd> PMID:9435295
- Fgg: Fgg<tm1Fjc>/Fgg<tm1Fjc> PMID:11891199
- Fhip1a: Fhip1a<tm1b(EUCOMM)Wtsi>/Fhip1a<tm1b(EUCOMM)Wtsi> PMID:29539633
- Fhod3: Fhod3<em1(IMPC)Mbp>/Fhod3<+>
- Fkbp4: Fkbp4<em1(IMPC)Mbp>/Fkbp4<+>
- Fosl1: Fosl1<tm1Wag>/Fosl1<tm1Wag> PMID:11044407
- Fryl (FRY like transcription coactivator): Fryl<tm1b(KOMP)Wtsi>/Fryl<tm1b(KOMP)Wtsi> PMID:29539633
- Fubp1: Fubp1<tm1.1Dlev>/Fubp1<tm1.1Dlev> PMID:26774856
- Fuz: Fuz<em1(IMPC)Mbp>/Fuz<em1(IMPC)Mbp>; Fuz<em1(IMPC)Mbp>/Fuz<+>
- Fzr1: Fzr1<Gt(RRJ067)Byg>/Fzr1<Gt(RRJ067)Byg> PMID:19160489
- Gjb3: Gjb3<tm1Kwi>/Gjb3<tm1Kwi> PMID:11237463
- Gne: Gne<em1(IMPC)Mbp>/Gne<+>
- Gnptab: Gnptab<em1(IMPC)Mbp>/Gnptab<em1(IMPC)Mbp>
- Gpatch1: Gpatch1<em1(IMPC)Wtsi>/Gpatch1<em1(IMPC)Wtsi> PMID:29539633
- Grhl2: Grhl2<em1(IMPC)Mbp>/Grhl2<+>; Grhl2<em1(IMPC)Mbp>/Grhl2<em1(IMPC)Mbp>
- Gtpbp3: Gtpbp3<tm1a(KOMP)Wtsi>/Gtpbp3<tm1a(KOMP)Wtsi> PMID:29539633
- H13: H13<tm1b(KOMP)Wtsi>/H13<tm1b(KOMP)Wtsi> PMID:29539633
- Hacd1: Hacd1<em1(IMPC)Mbp>/Hacd1<+>; Hacd1<em1(IMPC)Mbp>/Hacd1<em1(IMPC)Mbp>
- Hand1: Hand1<tm1Jcc>/Hand1<tm2.1Jcc> PMID:23911935; Hand1<tm2.1Jcc>/Hand1<tm2.1Jcc> PMID:23911935
- Hgf: Hgf<tm1Cbm>/Hgf<tm1Cbm> PMID:7854452
- Hmgcl: Hmgcl<tm1Gam>/Hmgcl<tm1Gam> PMID:9817922
- Hmox1: Hmox1<em1(IMPC)Mbp>/Hmox1<+>; Hmox1<em1(IMPC)Mbp>/Hmox1<em1(IMPC)Mbp>
- Hpdl: Hpdl<em1(IMPC)Mbp>/Hpdl<em1(IMPC)Mbp>; Hpdl<em1(IMPC)Mbp>/Hpdl<+>
- Hsd17b2: Hsd17b2<tm1Mpo>/Hsd17b2<tm1Mpo> PMID:18048640
- Itga3: Itga3<em1(IMPC)Mbp>/Itga3<em1(IMPC)Mbp>
- Itga4: Itga4<tm1Hyn>/Itga4<tm1Hyn> PMID:7539359
- Itgav: Itgav<tm1Hyn>/Itgav<tm1Hyn> PMID:9827803
- Itgb1: Itgb1<tm2Son>/Itgb1<tm2Son> PMID:12620989
- Itgb8: Itgb8<tm1Lfr>/Itgb8<tm1Lfr> PMID:12050137
- Jak3: Jak3<em1(IMPC)Mbp>/Jak3<+>
- Jun: Jun<em1(IMPC)Mbp>/Jun<+>; Jun<em1(IMPC)Mbp>/Jun<em1(IMPC)Mbp>
- Kif2a: Kif2a<em1(IMPC)Mbp>/Kif2a<em1(IMPC)Mbp>
- Kifbp: Kifbp<tm1a(KOMP)Wtsi>/Kifbp<tm1a(KOMP)Wtsi> PMID:29539633
- Kirrel1: Kirrel1<em1(IMPC)Mbp>/Kirrel1<+>; Kirrel1<em1(IMPC)Mbp>/Kirrel1<em1(IMPC)Mbp>
- Krt8 (keratin 8): Krt8<tm1Rgo>/Krt8<tm1Rgo> PMID:12771125
- Lama5: Lama5<tm1Jhm>/Lama5<tm1Jhm> PMID:9852162
- Ldoc1: Ldoc1<tm1.1Tmki>/Ldoc1<tm1.1Tmki> PMID:25468940; Ldoc1<tm1.1Tmki>/Y PMID:25468940
- Lifr: Lifr<tm1Imx>/Lifr<tm1Imx> PMID:7789261
- Lox: Lox<em1(IMPC)Mbp>/Lox<+>
- Lpar3: Lpar3<tm1Jch>/Lpar3<tm1Jch> PMID:15875025
- Mab21l2: Mab21l2<em1(IMPC)Mbp>/Mab21l2<+>
- Maf: Maf<em1(IMPC)Mbp>/Maf<+>; Maf<em1(IMPC)Mbp>/Maf<em1(IMPC)Mbp>
- Map2k1 (mitogen-activated protein kinase kinase 1): Map2k1<Gt(ROSABetageo)J2Chrn>/Map2k1<Gt(ROSABetageo)J2Chrn> PMID:16887817
- Mapk14: Mapk14<tm1Mms>/Mapk14<tm1Mms> PMID:10973481
- Mapk6: Mapk6<em1(IMPC)Mbp>/Mapk6<+>
- Mecp2: Mecp2<tm1.1Mitoh>/Y PMID:22375006; Mecp2<tm1.1Mitoh>/Mecp2<+> PMID:22375006
- Mecr: Mecr<tm1d(EUCOMM)Wtsi>/Mecr<tm1d(EUCOMM)Wtsi> PMID:28369354; Mecr<tm1.1(fabI)Akast>/Mecr<tm1.1(fabI)Akast> PMID:28369354
- Med23: Med23<em1(IMPC)Wtsi>/Med23<em1(IMPC)Wtsi> PMID:29539633
- Mllt10: Mllt10<em1(IMPC)Mbp>/Mllt10<em1(IMPC)Mbp>; Mllt10<em1(IMPC)Mbp>/Mllt10<+>
- Mlst8: Mlst8<tm1Lex>/Mlst8<tm1Lex> PMID:17141160
- Mpi: Mpi<Gt(OST90588)Lex>/Mpi<Gt(OST90588)Lex> PMID:16339137
- Myc: Myc<tm1Atp>/Myc<tm1Atp> PMID:18550708
- Mycbp2 (MYC binding protein 2, E3 ubiquitin protein ligase): Mycbp2<em1(IMPC)Mbp>/Mycbp2<+>; Mycbp2<em1(IMPC)Mbp>/Mycbp2<em1(IMPC)Mbp>
- Myh9: Myh9<tm2(GFP/MYH10)Rsad>/Myh9<tm2(GFP/MYH10)Rsad> PMID:20679233; Myh9<tm4(GFP/MYH10/MYH9)Rsad>/Myh9<tm4(GFP/MYH10/MYH9)Rsad> PMID:20679233
- Nadk2: Nadk2<tm1b(EUCOMM)Wtsi>/Nadk2<tm1b(EUCOMM)Wtsi> PMID:29539633
- Ncoa2: Ncoa2<em1(IMPC)Mbp>/Ncoa2<+>; Ncoa2<em1(IMPC)Mbp>/Ncoa2<em1(IMPC)Mbp>
- Ncoa6: Ncoa6<tm1Pera>/Ncoa6<tm1Pera> PMID:12556486; Ncoa6<tm1.1Jkr>/Ncoa6<tm1.1Jkr> PMID:12446700
- Ncor2: Ncor2<em1(IMPC)Mbp>/Ncor2<em1(IMPC)Mbp>; Ncor2<em1(IMPC)Mbp>/Ncor2<+>
- Nek9: Nek9<tm1a(EUCOMM)Wtsi>/Nek9<tm1a(EUCOMM)Wtsi> PMID:29539633
- Nf2: Nf2<tm1Tyj>/Nf2<tm1Tyj> PMID:9171370
- Nmnat2: Nmnat2<em1(IMPC)Mbp>/Nmnat2<em1(IMPC)Mbp>; Nmnat2<em1(IMPC)Mbp>/Nmnat2<+>
- Nog (noggin): Nog<em1(IMPC)Mbp>/Nog<+>
- Notch2 (notch 2): Notch2<tm1Yha>/Notch2<tm1Yha> PMID:17359302
- Nrbp1: Nrbp1<tm3b(EUCOMM)Wtsi>/Nrbp1<tm3b(EUCOMM)Wtsi> PMID:29539633
- Nubpl: Nubpl<tm1b(KOMP)Wtsi>/Nubpl<tm1b(KOMP)Wtsi> PMID:29539633
- Pax6: Pax6<em1(IMPC)Mbp>/Pax6<em1(IMPC)Mbp>; Pax6<em1(IMPC)Mbp>/Pax6<+>
- Pdcd7: Pdcd7<em1(IMPC)Mbp>/Pdcd7<+>
- Pgap2: Pgap2<tm1b(EUCOMM)Wtsi>/Pgap2<tm1b(EUCOMM)Wtsi> PMID:29539633
- Pgp: Pgp<tm1.2Ango>/Pgp<tm1.2Ango> PMID:27731369
- Pigf: Pigf<tm1a(KOMP)Wtsi>/Pigf<tm1a(KOMP)Wtsi> PMID:29539633
- Pigl: Pigl<tm1b(KOMP)Wtsi>/Pigl<tm1b(KOMP)Wtsi> PMID:29539633
- Pitrm1: Pitrm1<tm1a(KOMP)Wtsi>/Pitrm1<tm1a(KOMP)Wtsi> PMID:29539633
- Pkd1: Pkd1<tm1Ggg>/Pkd1<tm1Ggg> PMID:20862291
- Pkdcc: Pkdcc<em1(IMPC)Mbp>/Pkdcc<em1(IMPC)Mbp>; Pkdcc<em1(IMPC)Mbp>/Pkdcc<+>
- Pparg: Pparg<tm1Rev>/Pparg<tm1Rev> PMID:10549290
- Prdm1: Prdm1<tm3.1Liz>/Prdm1<tm3.1Liz> PMID:22733990
- Prl4a1: Prl4a1<tm1Soar>/Prl4a1<tm1Soar> PMID:15545614
- Prl7d1: Prl7d1<em1Liga>/Prl7d1<em1Liga> PMID:31012985
- Psph (phosphoserine phosphatase): Psph<tm1a(EUCOMM)Hmgu>/Psph<tm1a(EUCOMM)Hmgu> PMID:29539633
- Pten: Pten<tm1Mak>/Pten<+> PMID:15492213
- Pth1r: Pth1r<tm1a(EUCOMM)Hmgu>/Pth1r<tm1a(EUCOMM)Hmgu> PMID:29539633
- Rab21: Rab21<tm1b(KOMP)Wtsi>/Rab21<tm1b(KOMP)Wtsi> PMID:29539633
- Rad23b: Rad23b<tm1Gvh>/Rad23b<tm1Gvh> PMID:11809813
- Raf1: Raf1<tm1Zim>/Raf1<tm1Zim> PMID:9767153
- Rb1cc1: Rb1cc1<em1(IMPC)Mbp>/Rb1cc1<+>
- Rgl1: Rgl1<em1(IMPC)Mbp>/Rgl1<+>; Rgl1<em1(IMPC)Mbp>/Rgl1<em1(IMPC)Mbp>
- Rictor: Rictor<Gt(RRR347)Byg>/Rictor<Gt(RRR347)Byg> PMID:17141160
- Robo1: Robo1<em1(IMPC)Mbp>/Robo1<em1(IMPC)Mbp>
- Rock2: Rock2<tm1Sna>/Rock2<tm1Sna> PMID:12832488
- Ror2: Ror2<em1(IMPC)Mbp>/Ror2<em1(IMPC)Mbp>
- Rpgrip1l: Rpgrip1l<tm1a(EUCOMM)Wtsi>/Rpgrip1l<tm1a(EUCOMM)Wtsi> PMID:29539633
- Rspo3: Rspo3<tm1.1Arte>/Rspo3<tm1.1Arte> PMID:18842812
- Rtel1: Rtel1<tm1.1Hdin>/Rtel1<tm1.1Hdin> PMID:18064678
- Rxra: Rxra<tm1.1Pcn>/Rxra<tm1.1Pcn> PMID:19255444
- Ryk: Ryk<em1(IMPC)Mbp>/Ryk<+>; Ryk<em1(IMPC)Mbp>/Ryk<em1(IMPC)Mbp>
- S100a16: S100a16<em1(IMPC)J>/S100a16<em1(IMPC)J>
- Setd5: Setd5<tm1a(EUCOMM)Wtsi>/Setd5<tm1a(EUCOMM)Wtsi> PMID:29539633; Setd5<tm1.1Mgn>/Setd5<tm1.1Mgn> PMID:27864380
- Sfmbt2: Sfmbt2<em1(IMPC)Mbp>/Sfmbt2<+>
- Six1: Six1<em1(IMPC)Mbp>/Six1<em1(IMPC)Mbp>; Six1<em1(IMPC)Mbp>/Six1<+>
- Slc12a5 (solute carrier family 12, member 5): Slc12a5<em1(IMPC)Mbp>/Slc12a5<em1(IMPC)Mbp>; Slc12a5<em1(IMPC)Mbp>/Slc12a5<+>
- Slit2: Slit2<em1(IMPC)Mbp>/Slit2<+>; Slit2<em1(IMPC)Mbp>/Slit2<em1(IMPC)Mbp>
- Smad1: Smad1<tm1Rob>/Smad1<tm1Rob> PMID:11566864
- Smg9 (SMG9 nonsense mediated mRNA decay factor): Smg9<tm1b(EUCOMM)Wtsi>/Smg9<tm1b(EUCOMM)Wtsi> PMID:29539633
- Snx13 (sorting nexin 13): Snx13<tm1.1Frq>/Snx13<tm1.1Frq> PMID:17077144
- Socs3: Socs3<tm2.1Wsa>/Socs3<tm2.1Wsa> PMID:12754505
- Spint1: Spint1<tm1Hk>/Spint1<tm1Hk> PMID:15964823
- Sptan1: Sptan1<em1(IMPC)Mbp>/Sptan1<+>; Sptan1<em1(IMPC)Mbp>/Sptan1<em1(IMPC)Mbp>
- Ss18: Ss18<tm1Adg>/Ss18<tm1Adg> PMID:16926188
- Ssr1: Ssr1<em1(IMPC)Mbp>/Ssr1<em1(IMPC)Mbp>; Ssr1<em1(IMPC)Mbp>/Ssr1<+>
- Ssr3 (signal sequence receptor, gamma): Ssr3<tm1Ryn>/Ssr3<tm1Ryn> PMID:21246656
- Stag1: Stag1<em1(IMPC)Mbp>/Stag1<em1(IMPC)Mbp>; Stag1<em1(IMPC)Mbp>/Stag1<+>
- Stim1: Stim1<em1(IMPC)Mbp>/Stim1<+>; Stim1<em1(IMPC)Mbp>/Stim1<em1(IMPC)Mbp>
- Stox1: Stox1<tm1Rkl>/Stox1<tm1Rkl> PMID:33301424
- Sucla2: Sucla2<Gt(SAbetageo)1Bhg>/Sucla2<Gt(SAbetageo)1Bhg> PMID:24271779
- Supt3 (SPT3, SAGA and STAGA complex component): Supt3<tm1a(EUCOMM)Hmgu>/Supt3<tm1a(EUCOMM)Hmgu> PMID:29539633
- Tbx1: Tbx1<em1(IMPC)Mbp>/Tbx1<+>; Tbx1<em1(IMPC)Mbp>/Tbx1<em1(IMPC)Mbp>
- Tbx20: Tbx20<em1(IMPC)Mbp>/Tbx20<+>
- Tcf21: Tcf21<em1(IMPC)Mbp>/Tcf21<+>; Tcf21<em1(IMPC)Mbp>/Tcf21<em1(IMPC)Mbp>
- Tex19.1: Tex19.1<tm1.2Ics>/Tex19.1<tm1.2Ics> PMID:23674551
- Tfeb: Tfeb<tm1Est>/Tfeb<tm1Est> PMID:11930005
- Tgds: Tgds<em1(IMPC)Mbp>/Tgds<+>
- Tgfbr3: Tgfbr3<em1(IMPC)Mbp>/Tgfbr3<+>; Tgfbr3<em1(IMPC)Mbp>/Tgfbr3<em1(IMPC)Mbp>
- Tle3: Tle3<tm1Jcc>/Tle3<tm1Jcc> PMID:22434868
- Tmcc2: Tmcc2<em1(IMPC)Mbp>/Tmcc2<em1(IMPC)Mbp>
- Tmem209: Tmem209<em1(IMPC)Tcp>/Tmem209<em1(IMPC)Tcp>
- Tmem38b: Tmem38b<em1(IMPC)Mbp>/Tmem38b<+>; Tmem38b<em1(IMPC)Mbp>/Tmem38b<em1(IMPC)Mbp>
- Top2b: Top2b<em1(IMPC)Mbp>/Top2b<em1(IMPC)Mbp>
- Tph2: Tph2<em1(IMPC)Mbp>/Tph2<+>; Tph2<em1(IMPC)Mbp>/Tph2<em1(IMPC)Mbp>
- Traf2: Traf2<tm1a(EUCOMM)Wtsi>/Traf2<tm1a(EUCOMM)Wtsi> PMID:29539633
- Ttc1: Ttc1<em1(IMPC)Mbp>/Ttc1<+>
- Ube2l3: Ube2l3<m1Hrb>/Ube2l3<m1Hrb> PMID:8901595
- Uggt1: Uggt1<em1(IMPC)Mbp>/Uggt1<em1(IMPC)Mbp>; Uggt1<em1(IMPC)Mbp>/Uggt1<+>
- Vangl2: Vangl2<em1(IMPC)Mbp>/Vangl2<em1(IMPC)Mbp>; Vangl2<em1(IMPC)Mbp>/Vangl2<+>
- Vcan: Vcan<em2(IMPC)Mbp>/Vcan<+>
- Vps33b: Vps33b<tm1a(EUCOMM)Wtsi>/Vps33b<tm1a(EUCOMM)Wtsi> PMID:29539633
- Vps4b: Vps4b<em1.1Nju>/Vps4b<em1.1Nju> PMID:33682352
- Washc2: Washc2<tm2b(KOMP)Wtsi>/Washc2<tm2b(KOMP)Wtsi> PMID:29539633
- Wdfy3: Wdfy3<em1(IMPC)Mbp>/Wdfy3<em1(IMPC)Mbp>
- Wnt2: Wnt2<tm1Bjw>/Wnt2<tm1Bjw> PMID:8951051
- Wrap53 (WD repeat containing, antisense to Trp53): Wrap53<tm1b(EUCOMM)Wtsi>/Wrap53<tm1b(EUCOMM)Wtsi> PMID:29539633
- Zfp36l1: Zfp36l1<tm1Seb>/Zfp36l1<tm1Seb> PMID:17013884
- Zfp503: Zfp503<em1(IMPC)Mbp>/Zfp503<em1(IMPC)Mbp>
- Zfp568: Zfp568<chato>/Zfp568<chato> PMID:21094155
- Znhit6: Znhit6<em1(IMPC)Mbp>/Znhit6<+>
- Zwilch: Zwilch<tm1.1(KOMP)Vlcg>/Zwilch<tm1.1(KOMP)Vlcg>

Further genes annotated to more specific terms (297):
Baiap2, Capn2, Numb, Bptf, Med24, Dph3, Ctbp2, Ern1, Esx1, Sall4, Adgrg6, Sqle, Amt, H19, Foxd3, Mdfi, Senp1, Tmed2, Chuk, Parva, Senp2, Ascl2, Tgfbr1, Tead4, Ubp1,
Gjb5, Mtor, Cacna1s, Fbxl12, Rad54l2, Vegfa, Pgf, Asb4, Notch1, Rptor, Tlk2, Wasf2, Ppard, Gab1, Kdm6a, Denr, Csnk2b, Eif3h, Scrib, Rapgef2, Sav1, Fbxo5, Jup, Sdc4, Smg1,
Pbrm1, Armh3, Fbxl5, Mapk1, Igf2bp1, Ccdc8, Cdk7, Il15, Nipbl, Elavl1, Pnpla6, Ankmy2, Meg3, Med16, Taf10, Wnt6, Ranbp1, Paxip1, Hs6st1, Elf5, Rangap1, Elp1, Trub2, Exosc2, Adam17,
Samd1, Slc52a3, Ptp4a2, Wdcp, Terf1, Bcl9l, Tjp1, Synb, Dhodh, Ola1, Cdk12, Dlk1, Cul7, Ets2, Syna, Gnpnat1, Crls1, Slc38a4, Etv2, Tgif1, Stk11, Fgfrl1, Hdac8, Cops2, Xist,
Enpp2, Dap3, Grb2, Il2rg, Igf2, Pold1, Gjb2, Mapk7, Ghr, Om, Il5, Wbp11, Atf2, Pmm2, Grb10, Sufu, Thbd, Llgl2, Ifng, Piezo1, Csf2, Slc30a9, Lepr, Mfn2, Adar,
Pcgf6, Gcm1, Slc34a2, Lif, Plac1, Adamts3, Erg, Utf1, Cdx2, Rbpj, Pak4, Smad2, Pon3, Cul3, Dnm1l, Med20, Ly6e, Tsix, Amot, Slc20a1, Trip12, Abca1, Ovol2, Dnajb6, Txn1,
Prl7b1, Noa1, Setd2, Cdh5, Tyrobp, Gjc1, Med1, St14, Tfap2c, Npm1, Map3k3, Il11ra1, Ssb, Commd1, Ubr4, Palb2, Eny2, Kcnq1ot1, Cramp1, Frs2, Hsp90ab1, Ifngr1, Slc8a1, Dusp9, Zpr1,
Nup93, Tln1, Birc5, Myh10, Pou2f1, Smad4, Pdgfb, Smchd1, Kansl3, Focad, Klb, Fen1, Ddx11, Nodal, Rgcc, Fn1, Dll4, Cxxc5, Virma, Sp3, Itgb3, Cxxc1, Hoxa13, Nhlrc2, Epcam,
Ggnbp2, Arap3, Gab3, Brat1, Dlx3, Aurkb, t, Rb1, Pkd2, Znhit1, C3, Minute, Ehmt2, Rybp, Syde1, Lonp1, Hemk2, Fbxw7as1, Daxx, Pus7, Mest, Celf1, Peg10, Dnmt3l, Alkbh1,
Atp11a, Tal1, Recql4, Brca1, Eomes, Mir127, Fzd5, Shmt2, Plk2, Fos, Nsdhl, Tfdp1, Osbp, Dhx9, Hsf1, Fgf15, Pdgfra, Met, Rtl1, Emg1, Hcst, Myo18a, Mthfd2, Cul4b, Cxxc4,
Vhl, Igf2r, Ddx3x, Ttpa, Gt(ROSA)26Sor, Slc7a7, Ndufb8, Il10, Lama1, Cbs, Calcrl, Phlda2, Timmdc1, Hus1, Ccnc, Wnk1, Pdgfrb, Gpc3, Cr1l, Vps53, Atad3a, Mecom, Dlc1, Rpl38, Nrk,
Fbn1, G6pdx, Ptbp1, Prl8a2, Ssr2, Slk, Txnrd1, Cars2, Ppp1r8, Bloc1s2, Chm, Ddx42, Trrap, Itgb7, L3mbtl2, Inf2, Mga, Zfat, Sox2, Usp22, Bmp5, Ccdc134

Identifier: MP:0001711
Synonyms: abnormal placental morphology
Parent terms: is a abnormal extraembryonic tissue morphology
Child terms with annotated genes: abnormal placenta labyrinth morphology (190); abnormal placenta vasculature (190); abnormal maternal decidual layer morphology (24); abnormal placenta size (142); pale placenta (16); abnormal chorionic plate morphology (15); abnormal trophoblast layer morphology (211); abnormal ectoplacental cone morphology (36); abnormal placenta junctional zone morphology (80); abnormal placenta hemotrichorial membrane morphology (2); absent placenta (1); placenta necrosis (9)
